# 16007577-Table3

Organism: Homo sapiens
Source: Harmonizome dataset GeneSigDB Published Gene Signatures
Set type: PubMedID
Association: gene-PubMedID associations by PubMedID of publication reporting gene signature
Measurement: association by data aggregation

Genes (37):
- APEX1 (apurinic/apyrimidinic endodeoxyribonuclease 1)
- APOE (apolipoprotein E)
- BMP4 (bone morphogenetic protein 4)
- CCNB1 (cyclin B1)
- CCND1 (cyclin D1)
- CD24P4 (CD24 molecule pseudogene 4)
- CDKN3 (cyclin dependent kinase inhibitor 3)
- CENPA (centromere protein A)
- DAB2 (DAB adaptor protein 2)
- EIF2S1 (eukaryotic translation initiation factor 2 subunit alpha)
- EIF5 (eukaryotic translation initiation factor 5)
- H2AC18 (H2A clustered histone 18)
- HIF1A (hypoxia inducible factor 1 subunit alpha)
- HSP90B1 (heat shock protein 90 beta family member 1)
- IER3 (immediate early response 3)
- IFI16 (interferon gamma inducible protein 16)
- IFI27 (interferon alpha inducible protein 27)
- IFITM1 (interferon induced transmembrane protein 1)
- IL18 (interleukin 18)
- IL1R1 (interleukin 1 receptor type 1)
- KRT5 (keratin 5)
- MCM7 (minichromosome maintenance complex component 7)
- MYCBP (MYC binding protein)
- NFKBIA (NFKB inhibitor alpha)
- PCNA (proliferating cell nuclear antigen)
- PIGF (phosphatidylinositol glycan anchor biosynthesis class F)
- PSMA3 (proteasome 20S subunit alpha 3)
- PSMA4 (proteasome 20S subunit alpha 4)
- PSME2 (proteasome activator subunit 2)
- RARRES1 (retinoic acid receptor responder 1)
- RARS1 (arginyl-tRNA synthetase 1)
- RFC4 (replication factor C subunit 4)
- STMN1 (stathmin 1)
- TAF9 (TATA-box binding protein associated factor 9)
- TM4SF1 (transmembrane 4 L six family member 1)
- UBE2C (ubiquitin conjugating enzyme E2 C)
- UBE2S (ubiquitin conjugating enzyme E2 S)

Study: PMID:16007577
Link: http://genesigdb.org/genesigdb/signaturedetail.jsp?signatureId=16007577-Table3
